Relations of Homo sapiens LRRC55 in curated interaction databases, through Pathway Commons

LRRC55 interacts with ABCB10 (BioGRID) [PMID 33961781]; ATP11C (BioGRID) [PMID 33961781]; ATP13A2 (BioGRID) [PMID 33961781]; ATP2B3 (BioGRID) [PMID 33961781]; ATP9A (BioGRID) [PMID 33961781]; B4GALNT3 (BioGRID) [PMID 33961781]; C1orf159 (BioGRID) [PMID 33961781]; C3orf33 (BioGRID) [PMID 33961781]; CANT1 (BioGRID) [PMID 33961781]; CENPH (BioGRID) [PMID 33961781]; CLCN7 (BioGRID) [PMID 33961781]; CYB5R1 (BioGRID) [PMID 33961781]; DAGLB (BioGRID) [PMID 33961781]; DHRS13 (BioGRID) [PMID 33961781]; DPY19L1 (BioGRID) [PMID 33961781]; ENTPD4 (BioGRID) [PMID 33961781]; ERMP1 (BioGRID) [PMID 33961781]; EXT1 (BioGRID) [PMID 33961781]; FZD2 (BioGRID) [PMID 33961781]; FZD6 (BioGRID) [PMID 33961781]; GET1 (BioGRID) [PMID 33961781]; GP1BB (BioGRID) [PMID 33961781]; KCNJ8 (BioGRID) [PMID 33961781]; LETMD1 (BioGRID) [PMID 33961781]; LMF2 (BioGRID) [PMID 33961781].
LRRC55 interacts with LRP12 (BioGRID) [PMID 33961781]; LRRC8E (BioGRID) [PMID 33961781]; MACO1 (BioGRID) [PMID 33961781]; MTCH1 (BioGRID) [PMID 33961781]; NDC1 (BioGRID) [PMID 33961781]; NEMP1 (BioGRID) [PMID 33961781]; PIGB (BioGRID) [PMID 33961781]; PLD6 (BioGRID) [PMID 33961781]; POMGNT1 (BioGRID) [PMID 33961781]; PXMP2 (BioGRID) [PMID 33961781]; SFXN3 (BioGRID) [PMID 33961781]; SGPP1 (BioGRID) [PMID 33961781]; SLC12A7 (BioGRID) [PMID 33961781]; SLC15A4 (BioGRID) [PMID 33961781]; SLC16A10 (BioGRID) [PMID 33961781]; SLC22A23 (BioGRID) [PMID 33961781]; SLC25A16 (BioGRID) [PMID 33961781]; SLC26A2 (BioGRID) [PMID 33961781]; SLC27A6 (BioGRID) [PMID 33961781]; SLC35B2 (BioGRID) [PMID 33961781]; SLC35F6 (BioGRID) [PMID 33961781]; SLC44A1 (BioGRID) [PMID 33961781]; SLC47A1 (BioGRID) [PMID 33961781]; SLC9A1 (BioGRID) [PMID 33961781]; ST7 (BioGRID) [PMID 33961781].
LRRC55 interacts with TAP2 (BioGRID) [PMID 33961781]; TBC1D9B (BioGRID) [PMID 33961781]; TMEM104 (BioGRID) [PMID 33961781]; TMEM120A (BioGRID) [PMID 33961781]; TMEM120B (BioGRID) [PMID 33961781]; TMEM183A (BioGRID) [PMID 33961781]; TMEM219 (BioGRID) [PMID 33961781]; TMEM63B (BioGRID) [PMID 33961781]; TMTC4 (BioGRID) [PMID 33961781]; TPST2 (BioGRID) [PMID 33961781]; TVP23C (BioGRID) [PMID 33961781]; ZDHHC18 (BioGRID) [PMID 33961781]; ZDHHC21 (BioGRID) [PMID 33961781]; ZDHHC9 (BioGRID) [PMID 33961781].